Phenotype: spermatid cyst
Species: Drosophila melanogaster
Database: FlyBase phenotype annotations (phenotypic class, or the anatomical structure affected)
Description: A male germline cyst consisting of 2 cyst cells and 64 spermatids.
Identifier: FBbt:00005287
Parent terms: is a male germline cyst
Child terms with annotated genes: spermatid (339)
Further genes annotated only to more specific terms: 314

Genes whose perturbation gives this phenotype (33):
- Pink1 (PTEN-induced putative kinase 1): Pink1<unspecified> PMID:16672981
- Rsbp15 (Radial spoke binding protein 15): Rsbp15<KO> PMID:31281031
- jar (jaguar): jar<1> PMID:16126191; jar<1> PMID:16571671
- csul (capsuleen): csul<e00797> PMID:16753561
- heph (hephaestus): heph<2-d1> PMID:20616016; heph<2> PMID:20616016
- Rsph1 (Radial spoke head protein 1): Rsph1<Δ290> PMID:31281031
- DZIP1 (DZIP1): DZIP1<1> PMID:31821146
- Rsph9 (Radial spoke head protein 9): Rsph9<Δ235> PMID:31281031
- aPKC (atypical protein kinase C): aPKC<k06403> PMID:24830287; aPKC<EX48> PMID:24830287; aPKC<k06403> PMID:36695474; 1 more
- mfrn (mitoferrin): mfrn<SH115> PMID:20565922
- Dhc64C (Dynein heavy chain 64C): Dhc64C<4-19> PMID:15020714
- orb2 (orb2): orb2<ΔQ> PMID:36695474; orb2<36> PMID:24830287; orb2<36> PMID:36695474; 1 more
- wuho (wuho): wuho<7> PMID:16762337
- didum (dilute class unconventional myosin): didum<Q1052st> PMID:16126191
- ctp (cut up): ctp<exc39> PMID:15020714; ctp<ins1> PMID:15020714; ctp<DIIA82> PMID:15020714
- Arp53D (Actin-related protein 53D): Arp53D<KO> (increased number) PMID:34282725
- mt:CoII (mitochondrial Cytochrome c oxidase subunit II): mt:CoII<G177S> (progressive, temperature conditional) PMID:27481326; mt:CoII<G177S> (temperature conditional) PMID:27481326
- Grip163 (Grip163): Grip163<Δ11> PMID:39448788
- Taz (Tafazzin): Taz<unspecified> PMID:19164547
- Cds (CDP-diacylglycerol synthase): Cds<CB-0128-3> PMID:26791243
- Cep290 (Centrosomal protein 290kDa): Cep290<0153-G4> PMID:31821146
- Rsph3 (Radial spoke head protein 3): Rsph3<Δ3-5> PMID:31281031
- sktl (skittles): sktl<2.3> (germline clone) PMID:20237161
- Mst77F (Male-specific transcript 77F): Mst77F<Δ3> (spermatogenesis) PMID:27810970; Mst77F<Δ1> (spermatogenesis) PMID:27810970; Mst77F<Δ2> (spermatogenesis) PMID:27810970
- mil (milkah): mil<hanabi-1> (spermatogenesis) PMID:27810970
- tbrd-1 (testis-specifically expressed bromodomain containing protein-1): tbrd-1<2> PMID:25652540
- eIF4E5 (eukaryotic translation initiation factor 4E5): eIF4E5<B8a> PMID:36695474; eIF4E5<B8b> PMID:36695474; eIF4E5<D19a> PMID:36695474
- Rsph4a (Radial spoke head protein 4a): Rsph4a<Δ409> PMID:31281031
- Cad99C (Cadherin 99C): Cad99C<248A> PMID:26673329
- yuri (yuri gagarin): yuri<F64> PMID:18477609
- Pif1A (PFTAIRE-interacting factor 1A): Pif1A<Z3-5009> PMID:35328431
- Vrp1 (Verprolin 1): Vrp1<KO> PMID:21652648
- Drice (Death related ICE-like caspase): Drice<Δ1> PMID:16887831
